FOXE1 (forkhead box E1)
Homo sapiens, ChEA3 tissue library, all tissues

Content: genes co-expressed with the factor in samples of this tissue

Co-expressed genes (300):
TPO, TSHR, TG, CTD-2182N23.1, SLC26A4, COL9A3, PAX8, INPP5J, SLC5A5, IYD, C16orf89, KCNJ16, SLC26A7, ADM2, SMOC2, GPX3, DIO1, ISM1, FAM167A, DMKN, RAP1GAP, SLC25A29, KRT7, LPCAT2, POR,
AFAP1L2, KCNQ1, NALF2, GALNT18, ATP13A4, SLC5A8, ADGRG1, ATOH8, PDE8B, FNDC1, DUOXA1, CRYBG3, BMP8A, CLIC3, NKX2-1, KCNJ15, RRBP1, MMP15, PKHD1L1, MATN2, FCGBP, TBX3, PLPP3, CDH1, CDH16,
AKT2, TMT1A, HIRA, RAPGEF3, B3GNT9, HHIPL2, TSPAN18, SORD, CREB3L2, CMTM4, MTCH1, DOCK9, DGKI, WDR72, MLEC, SBF1, ITGA9, ST6GAL1, ZCCHC12, DIO2, SLC27A4, FZD1, ID1, HSP90B1, NPNT,
CRYGN, CLDN1, CARTPT, ANGPTL1, ECRG4, SPRING1, LIPG, ARMCX2, SNX1, LONRF2, FGFRL1, PBXIP1, HEG1, MET, DUOX1, SLC5A3, PARM1, S100A13, AFF1, ZBTB7C, TMEM233, PTPRM, MAOA, KRT15, CERT1,
TOM1L2, GTF3C1, CDC50B, SORBS2, PDIA4, SNTA1, LRIG3, PCSK1N, GTF2I, TP63, REEP5, ATP6V0E2, COL23A1, GPR107, LRP4, ZNF664, GALNT10, PDIA3, ATP1A1, ZBTB4, ARHGEF5, SCNN1A, DUOX2, PRAG1, KIAA1671,
PEBP1, RPN1, IFFO2, SLIT3, CSGALNACT1, LRP2, HSPA5, CALR, SUMF2, JUP, OGDHL, VEGFC, SDC4, HAS3, ITGA3, EPB41L4B, TACSTD2, OGDH, IRF6, SCPEP1, PLXNB2, CTNND1, UST, ATP8B1, CD9,
HIBADH, ITPR3, TMEM245, GPRC5A, RGL3, DSP, MXRA7, GIPC1, MAGT1, DAP, VASN, PGF, CST6, MYOF, TMEM129, CTNNA1, TEF, GLIS3, TMEM178B, PCDHGB5, ISLR, RTN4RL2, TAFA2, WNT11, SLC20A2,
FHL1, DAPK2, NUCB1, RIOX2, ALDH3A2, CANX, CHMP1B, CORO6, MED13, HEBP1, CAVIN1, CLDN8, CLCNKA, FAM120A, SPINT2, TANC1, NR1D2, LAMC1, ABTB3, MUC15, GGT3P, KDELR2, MBTPS1, DUSP14, LMAN2,
SERPINB13, ITGA2, ABL1, UBE2Z, RAB43, CLDN4, NMB, NFE2L1, MEPCE, LGALS3BP, NDFIP1, SGMS2, ATRN, SEC61A1, CSTA, LRP10, SLC38A10, SLC7A2, ALS2CL, LMNA, IGSF1, ECE1, LRRC75B, TCERG1L, METRN,
CPQ, GANAB, TWF1, LTBP2, DSG3, ARF3, NDST1, ZC3H7B, SIL1, SASH1, ITGAV, NIBAN2, ZDHHC5, TRIM29, SFTA3, VSTM4, TRIP6, UPF1, CLDN7, PPL, CDKN2A, IRS1, BMP2, GPRC5C, VPS13D,
CTNNAL1, APLP2, WFS1, COL7A1, MYO5B, ST3GAL1, MLXIP, CDC42BPB, CYB561, FN1, DTX4, CSRP1, PKP1, TMEM248, ATP8A1, ITGB3, COPG1, RBBP9, DSG2, ZNF750, RHBDD2, OSMR, NAGLU, PERP, MCCC2,
HHEX, SLC39A14, APH1A, EIF4G1, SDF4, B4GALT1, SQSTM1, ATN1, F11R, NHSL3, TCFL5, CAPN1, UBTF, MXRA5, KIAA1217, RARG, ADIPOR2, FOXN1, TMPRSS11D, MFN2, TJP2, ARHGEF12, TBC1D9B, SPATA20, SPRYD3
